# positive regulation of astrocyte differentiation

Organism: Homo sapiens
Source: Harmonizome dataset GO Biological Process Annotations 2015
Set type: biological process

Any process that activates or increases the frequency, rate or extent of astrocyte differentiation. (Gene Ontology, GO_0048711)

Genes (10):
BIN1 BMP2 CLCF1 HES1 ID2 IL6ST LIF NOTCH1 PRPF19 SERPINE2

Link: http://amigo.geneontology.org/amigo/term/GO:0048711
